# negative regulation of translational initiation in response to stress

Organism: Dictyostelium discoideum
Source: Gene Ontology annotations
Aspect: biological process
Evidence codes: IBA biological aspect of ancestor

Any process that stops, prevents or reduces the rate of translation initiation as a result of a stimulus indicating the organism is under stress.

Genes annotated directly: involved in, IBA (4):
DDB_G0283065, ifkA, ifkB, ifkC

Identifier: GO:0032057
Synonyms: down regulation of translation initiation in response to stress; down-regulation of translation initiation in response to stress; downregulation of translation initiation in response to stress
Parent terms: is a negative regulation of translational initiation; part of response to stress
